Organism: Arabidopsis thaliana
Source: Gene Ontology annotations
Aspect: molecular function
Evidence codes: IBA biological aspect of ancestor; IDA direct assay; IEA electronic annotation; IMP mutant phenotype; ISS sequence or structural similarity

Genes annotated directly (2):
- GGT1: enables, IDA PMID:12529529; IMP PMID:12631323; IEA; IBA
- AOAT2 (alanine-2-oxoglutarate aminotransferase 2): enables, IDA PMID:12529529; IEA; IBA; ISS PMID:12631323

GO term: glycine:2-oxoglutarate transaminase activity
Catalysis of the reaction: glycine + 2-oxoglutarate = glyoxylate + L-glutamate.
Identifier: GO:0047958
Synonyms: glutamate-glyoxylate transaminase activity; glycine:2-oxoglutarate aminotransferase activity; L-glutamate:glyoxylate aminotransferase activity
Parent terms: is a amino acid transaminase activity
